Organism: Sus scrofa
Source: Gene Ontology annotations
Aspect: cellular component
Evidence codes: IEA electronic annotation

Genes annotated directly (3):
- ATP2A2 (ATPase sarcoplasmic/endoplasmic reticulum Ca2+ transporting 2): located in, IEA
- DIAPH3 (diaphanous related formin 3): is active in, IEA
- LOC102166225 (nephrocystin-4): located in, IEA

Further genes annotated to more specific terms (7):
- ATP2B2 (ATPase plasma membrane Ca2+ transporting 2)
- BSN (bassoon presynaptic cytomatrix protein)
- CPLX3 (complexin 3)
- EGFLAM (EGF like, fibronectin type III and laminin G domains)
- HSPA8 (heat shock protein family A (Hsp70) member 8)
- MYO6 (myosin VI)
- PACSIN1 (protein kinase C and casein kinase substrate in neurons 1)

GO term: ribbon synapse
Type of synapse characterized by an electron-dense ribbon, lamella (bar) or spherical body in the presynaptic process cytoplasm.
Identifier: GO:0097470
Synonyms: synapsis fasciolaris
Parent terms: is a synapse
Child terms with annotated genes: cochlear hair cell ribbon synapse (2); photoreceptor ribbon synapse (5)
